# RARA (retinoic acid receptor alpha)

Organism: Homo sapiens
Source: ChEA3 tissue library, osteoblast
Content: genes co-expressed with the factor in samples of this tissue

Co-expressed genes (300):
KDM6B, SKI, MKNK2, CIC, NUMBL, HTRA1, SLC45A1, MAPK7, HERPUD2, OS9, ULK1, TTC17, EFS, ZNF362, LAMB2, TOB2, PGAP3, RNF187, KDM4B, APBB3, PABPC4, DRD4, PHF21A, TBC1D20, MKRN1,
ZBTB22, FYRD1, PLD3, PRX, SLC35E2B, MRC2, GPR173, PPP1R3F, PLXNB2, HDAC7, GSE1, KIRREL1, ADAMTSL4, ZBTB7A, ZNF865, SLC9D1, MAU2, B3GNT8, MBD6, RNF44, ABCB6, JDP2, CTF1, R3HDM2, CTDSP1,
GTF2IRD1, LTBP4, ZFTA, PLEC, MEGF8, ZBTB7B, SNX33, ZFP2, POGZ, TCF7L2, MEF2D, RAB11FIP3, SLC6A9, PIP5K1C, PRMT2, NFE2L1, BRD1, MUC1, KIAA1614, CD81, TNRC18, MFAP4, GLI3, FHIP2B, AGAP5,
ZNF862, KDM2A, ZFAND3, ZDHHC9, ZER1, TNS2, TM9SF4, ZNF213, RAB40A, ZNF575, ZNF517, MSL1, KAZALD1, CAMTA2, ANKRD24, AHDC1, SIAH2, MSANTD2, RBM33, DCAF5, ATP13A1, TBC1D9B, TNFRSF1A, PKD1, PTPRA,
HSPG2, CDC42BPB, VGLL4, NAXD, SGK2, RUNX1, IL3RA, SOX12, MAP2K5, KHNYN, LRRC56, PLAG1, ZBTB4, FBXO42, RCOR2, SMARCA2, ANO8, CRTC1, PRR12, FGFR1, CELSR3, JUNB, CNOT12, AC112229.1, ZNF337,
CMYA5, EFEMP2, GLI2, UBE2R2, TMEM129, ACRBP, PLPP1, TMEM39A, ERMAP, AJM1, KNDC1, C6orf89, SMAD6, GAA, DEGS2, CLSTN1, SLC27A3, TXNIP, BTG1, RGPD1, RP4-669L17.8, BCL9L, PCSK4, ACAP3, ADAMTS13,
NPAS2, ZBTB45, MLLT1, BBS10, UNKL, TSSK6, SGCE, LEMD2, CFAP44, SYVN1, ANKZF1, ZCCHC24, NPDC1, FBXL7, KLHDC1, LRP1, SLC38A10, INTS3, ABCA2, SGCB, AC074141.3, PIK3R2, B3GNT9, SDC3, FRS3,
ZFP36L1, DUSP1, EVC, NISCH, AC093838.4, LRRC75B, CNPY4, TSC22D2, A4GALT, CLASP1, AHCYL1, CEP126, UBE3B, NCOR2, EDA2R, IQCN, ARHGEF10, PEX12, EHD2, CCDC121, CTIF, BCL6, RGL1, RP11-1277A3.2, B3GALT4,
RP11-339B21.8, TAS2R6P, SLC12A7, ARMH1, ID2, MST1P2, CDON, IQSEC1, NUMA1, CRMP1, VPS39, TMEM100, KLHL29, PDE4A, ZNF319, FGD1, RBMS1, MBTPS1, STX16, ZDHHC11, C19orf44, BICRAL, P2RY11, MBD1, TBX19,
SKOR1, SLC75A1, SDF4, CMIP, AC004951.5, TMEM79, ARSA, TMEM248, DNAJB2, RGPD2, ISLR, ADAMTSL5, TRO, PHF2, CREBBP, TMEM94, RP11-1212A22.1, AEBP1, BRD4, PIGT, PPAN-P2RY11, GADD45B, ZNF384, TMEM88, CRAMP1,
SLC13A4, CPZ, TRIM46, KIF7, METRNL, NPR2, HR, PRICKLE4, DNAAF9, NFIX, ZNF446, XXBAC-B562F10.11, SCX, USP30, NALCN, SAMD1, COL27A1, NUCB1, EP300, C14orf132, N4BP1, LMO4, TMEM143, CBX4, MARF1,
PIWIL4, SH3BP2, BTBD2, FBLN5, MST1, PLXND1, AC093162.5, DEPP1, ZMIZ1, PNMA8B, PITPNM2, RSRP1, SIRT3, ZNF607, AMZ2P1, RGS11, SSPOP, ZNF783, LBH, KLF4, TMEM200B, RP11-460E7.8, RUSF1, B4GALT1, TBKBP1
